# abnormal periorbital region morphology

Organism: Mus musculus
Source: Mouse Genome Informatics, Mammalian Phenotype annotations of single-gene genotypes

any structural anomaly of the region around the eye socket

Genes whose perturbation gives this phenotype (1):
- Pitx2 (paired-like homeodomain transcription factor 2): Pitx2<tm1Rsd>/Pitx2<tm1Rsd> PMID:10499586

Further genes annotated to more specific terms (10):
Chd7, exf, Foxc2, Gtf2ird1, Neu1, Nfatc3, Nfkbiz, Ptpn14, Rad23b, Trp73

Identifier: MP:0030038
Synonyms: abnormal periorbital area morphology; abnormal periorbital region
Parent terms: is a abnormal facial morphology
Child terms with annotated genes: periorbital edema (9); periorbital fullness (1)
